Organism: Homo sapiens
Source: miEAA, miRTarBase mature

microRNAs (10):
- hsa-miR-130b-3p
- hsa-miR-3692-3p
- hsa-miR-4251
- hsa-miR-4328
- hsa-miR-4668-5p
- hsa-miR-539-5p
- hsa-miR-548at-5p
- hsa-miR-627-3p
- hsa-miR-6505-5p
- hsa-miR-6794-3p

microRNA set: UCP1
